Organism: Homo sapiens
Source: Enrichr library Virus-Host PPI P-HIPSTer 2020
Set type: human proteins that interact, or are predicted to interact, with a virus or viral protein
Resource: http://phipster.org/

Genes (15):
APP, B2M, CD8A, CSNK2A1, CTNNB1, ELAVL1, FN1, GRB2, MSN, PFAS, SRC, STAT1, STAT3, SUMO2, TP53

Set: Human adenovirus 12 E4 11 KD protein
